# acromesomelic dysplasia, Grebe type

Organism: Rattus norvegicus
Source: Alliance of Genome Resources disease annotations
Evidence codes: IEA electronic annotation

An acromesomelic dysplasia that has material basis in homozygous or compound heterozygous mutation in the CDMP1 gene on chromosome 20q11.

Associated genes (1):
- Gdf5 (growth differentiation factor 5): implicated via orthology, IEA based on GDF5 (Hsa), Gdf5 (Mmu)

Identifier: DOID:0080052
Synonyms: acromesomelic dysplasia 2A; AMD2A; AMDG; Brazilian achondrogenesis; chondrodysplasia, Grebe type; Grebe chondrodysplasia
Parent terms: is a autosomal recessive disease; is a acromesomelic dysplasia; is a Musculoskeletal Abnormalities
